# liver diseases

Organism: Homo sapiens
Source: Harmonizome dataset GAD Gene-Disease Associations
Set type: disease
Association: gene-disease associations curated from genetic association studies
Measurement: genetic association by data aggregation from genome-wide association and other genetic association studies

Genes (21):
- SERPINB3 (serpin family B member 3)
- CD14 (CD14 molecule)
- PON3 (paraoxonase 3)
- DCSTAMP (dendrocyte expressed seven transmembrane protein)
- SOX14 (SRY-box transcription factor 14)
- PON1 (paraoxonase 1)
- NPY5R (neuropeptide Y receptor Y5)
- PON2 (paraoxonase 2)
- PTER (phosphotriesterase related)
- NAF1 (nuclear assembly factor 1 ribonucleoprotein)
- CTSC (cathepsin C)
- GSTT1 (glutathione S-transferase theta 1)
- MTHFR (methylenetetrahydrofolate reductase)
- DKK1 (dickkopf Wnt signaling pathway inhibitor 1)
- DPYS (dihydropyrimidinase)
- SERPINA1 (serpin family A member 1)
- ALDH2 (aldehyde dehydrogenase 2 family member)
- ADH1C (alcohol dehydrogenase 1C (class I), gamma polypeptide)
- HS3ST3B1 (heparan sulfate-glucosamine 3-sulfotransferase 3B1)
- NPY1R (neuropeptide Y receptor Y1)
- MBL2 (mannose binding lectin 2)
